# negative regulation of sodium ion import across plasma membrane

Organism: Homo sapiens
Source: Gene Ontology annotations
Aspect: biological process
Evidence codes: IDA direct assay

Any process that stops, prevents or reduces the frequency, rate or extent of sodium ion import across the plasma membrane.

Genes annotated directly (4):
- MIR24-1 (microRNA 24-1): involved in, IDA PMID:29457789
- MIR448 (microRNA 448): acts upstream of, IDA (occurs in ventricular cardiac muscle cell; part of regulation of cardiac muscle cell contraction) PMID:33108349
- NEDD4L (NEDD4 like E3 ubiquitin protein ligase): involved in, IDA PMID:18174164
- PCSK9 (proprotein convertase subtilisin/kexin type 9): involved in, IDA PMID:22493497

Identifier: GO:1903783
Synonyms: down regulation of sodium ion import across plasma membrane; down-regulation of sodium ion import across plasma membrane; downregulation of sodium ion import across plasma membrane
Parent terms: is a negative regulation of sodium ion transmembrane transport; is a regulation of sodium ion import across plasma membrane
Regulates: negatively regulates sodium ion import across plasma membrane
